dilated cardiomyopathy 1H
Saccharomyces cerevisiae S288C, Alliance of Genome Resources disease annotations

A dilated cardiomyopathy that has material basis in variation in the chromosome region 2q14-q22.

Identifier: DOID:0110429
Synonyms: CMD1H; dilated cardiomyopathy with conduction defect
Parent terms: is a monogenic disease; is a dilated cardiomyopathy
Evidence codes: IEA electronic annotation

Associated genes (3):
- AAC1 (ADP/ATP carrier protein AAC1): implicated via orthology, IEA based on SLC25A4 (Hsa)
- AAC3 (ADP/ATP carrier protein AAC3): implicated via orthology, IEA based on SLC25A4 (Hsa)
- PET9 (ADP/ATP carrier protein PET9): implicated via orthology, IEA based on SLC25A4 (Hsa)
